Organism: Candida albicans SC5314
Source: Gene Ontology annotations
Aspect: molecular function
Evidence codes: IBA biological aspect of ancestor; IDA direct assay

Genes annotated directly (1):
- RIB3: enables, IDA PMID:15328619; IBA

GO term: 3,4-dihydroxy-2-butanone-4-phosphate synthase activity
Catalysis of the reaction: D-ribulose 5-phosphate = (2S)-2-hydroxy-3-oxobutyl phosphate + formate + H+.
Identifier: GO:0008686
Parent terms: is a carbon-carbon lyase activity
